Organism: Homo sapiens
Source: Harmonizome dataset GeneRIF Biological Term Annotations
Set type: biological term
Association: gene-biological term associations from literature-supported statements describing functions of genes
Measurement: association by literature curation

Genes (11):
SCN3A CACNA1D SCN4A CACNA1C SCN9A CACNA1A KCNQ1 SCN5A KCNJ5 SCN10A KCNJ3

Set: channelopathy
